Organism: Candida tropicalis MYA-3404
Source: Gene Ontology annotations
Aspect: molecular function
Evidence codes: IEA electronic annotation

Genes annotated directly (2):
- CTRG_01440 (alpha-1,2-mannosidase MNL1): enables, IEA
- MNS1: enables, IEA

GO term: mannosyl-oligosaccharide 1,2-alpha-mannosidase activity
Catalysis of the hydrolysis of the terminal (1->2)-linked alpha-D-mannose residues in an oligo-mannose oligosaccharide.
Identifier: GO:0004571
Parent terms: is a mannosyl-oligosaccharide mannosidase activity
